Organism: Homo sapiens
Source: miEAA, miRWalk Pathways mature

microRNAs (61):
hsa-miR-342-3p, hsa-miR-96-5p, hsa-miR-423-5p, hsa-miR-197-3p, hsa-miR-22-3p, hsa-miR-100-5p, hsa-miR-320a-3p, hsa-miR-21-5p, hsa-miR-744-5p, hsa-miR-29c-3p, hsa-miR-1914-3p, hsa-miR-205-5p, hsa-miR-124-3p, hsa-miR-215-5p, hsa-miR-484, hsa-miR-505-3p, hsa-let-7b-5p, hsa-miR-130b-3p, hsa-miR-26b-5p, hsa-miR-106a-5p, hsa-miR-425-5p, hsa-miR-92b-3p, hsa-miR-615-3p, hsa-miR-17-3p, hsa-miR-155-5p,
hsa-miR-744-3p, hsa-miR-133a-3p, hsa-miR-92a-3p, hsa-miR-23a-3p, hsa-miR-31-5p, hsa-miR-142-3p, hsa-miR-181a-5p, hsa-miR-193b-3p, hsa-miR-7-5p, hsa-miR-505-5p, hsa-miR-196b-5p, hsa-miR-186-5p, hsa-miR-16-5p, hsa-miR-27a-3p, hsa-miR-324-5p, hsa-miR-1-3p, hsa-miR-98-5p, hsa-miR-19b-3p, hsa-miR-331-3p, hsa-miR-148a-3p, hsa-miR-101-3p, hsa-miR-34a-5p, hsa-miR-30a-5p, hsa-miR-103a-3p, hsa-miR-27b-3p,
hsa-miR-17-5p, hsa-miR-128-3p, hsa-miR-375-3p, hsa-miR-9-5p, hsa-miR-30c-5p, hsa-miR-93-5p, hsa-let-7e-5p, hsa-miR-335-5p, hsa-miR-192-5p, hsa-miR-589-3p, hsa-miR-24-2-5p

microRNA set: P04374 5HT2 type receptor mediated signaling pathway
